Gene set: TOE1
Species: Homo sapiens
Database: Enrichr library Enrichr Submissions TF-Gene Coocurrence
Set type: genes that most often occur with a transcription factor in gene lists submitted by users
Resource: http://amp.pharm.mssm.edu/Enrichr

Genes (299):
ACTB, ALYREF, ANLN, ASF1B, ASPM, ATAD2, AURKA, AURKB, BHLHE40, BIRC5, BLM, BOP1, BRCA1, BRIX1, BUB1B, BYSL, CCDC86, CCNA2, CCNB1, CCND1, CCNE2, CCNF, CDC20, CDC25A, CDC45,
CDC6, CDC7, CDCA2, CDCA3, CDCA4, CDCA5, CDCA7, CDCA8, CDK1, CDK2, CDT1, CELSR1, CENPF, CEP55, CHAF1A, CHAF1B, CHEK1, CHEK2, CISD2, CKS1B, CKS2, CLSPN, CSE1L, CTPS1, DCTPP1,
DDOST, DDR2, DDX21, DDX39A, DEK, DHX9, DKC1, DLGAP5, DNAJC9, DNMT1, DPH2, DSCC1, DTL, DUSP6, E2F8, EBNA1BP2, ECT2, EGR1, EMG1, EPRS1, ERCC6L, ESPL1, EXO1, EXOSC2, EXOSC9,
EZH2, FANCA, FANCI, FEN1, FOS, FOXM1, FUS, GDF15, GEMIN4, GINS1, GINS2, GINS3, GINS4, GMNN, GNL3, GPATCH4, GPI, GRWD1, GTPBP4, H1-2, H2AX, H2AZ1, HDAC1, HELLS, HJURP,
HMGA1, HMGB1, HMGB2, HNRNPAB, HNRNPF, HNRNPM, HNRNPU, HOOK1, HOOK2, HSP90AA1, HSP90AB1, HSPA8, HSPH1, ID1, ID3, IFRD2, ILF2, ILF3, INCENP, JUN, KHSRP, KIF11, KIF20A, KIF22, KIF23,
KIF2C, KIF4A, KIFC1, KPNA2, LBR, LMNA, LMNB1, LRIG1, LYAR, MAD2L1, MAK16, MAT2A, MCM10, MCM2, MCM3, MCM4, MCM5, MCM6, MCM7, MDC1, MELK, METTL1, MKI67, MRPS12, MRPS7,
MRTO4, MSH2, MSH6, MTHFD1, MTHFD2, MYBBP1A, MYBL2, MYC, NASP, NCAPD2, NCAPD3, NCAPG, NCAPG2, NCAPH, NCOA3, NDC1, NDC80, NIP7, NOL6, NOLC1, NOP16, NOP2, NOP56, NOP58, NUCLEOLIN,
NUF2, NUSAP1, ODC1, ORC1, ORC6, PA2G4, PAK1IP1, PARP1, PBK, PCNA, PDPK1, PFAS, PHF19, PHGDH, PKMYT1, PKN1, PLK1, PLK4, POLA2, POLE3, POLR1B, POLR1E, POLR1G, POLR2D, POPDC1,
PPAN, PPIF, PPIH, PPRC1, PRC1, PRDX1, PRIM1, PRNP, PSMC3IP, PSRC1, PTBP1, PTTG1, PUS1, PXDN, RACGAP1, RAD51, RAD51AP1, RAD54L, RANBP1, RBM14, RBM3, RCC1, RFC2, RFC3, RFC4,
RFC5, RNASEH2A, RRM1, RRM2, RRP12, RRP15, RRP1B, RRS1, SACK1D, SERBP1, SF3A3, SFPQ, SGK1, SKA3, SLC1A5, SLC20A1, SLC2A1, SMC2, SMC4, SNRPB, SNRPD1, SOAT2, SPAG5, SRCAP, SRM,
SRRT, SRSF1, SRSF2, SRSF3, SRSF6, SRSF7, SSRP1, STIP1, STMN1, SUV39H1, TACC3, TCOF1, TFRC, TIMELESS, TIPIN, TK1, TMEM201, TMPO, TOMM40, TOP2A, TPX2, TRA2B, TRAF3, TRIM28, TRIP13,
TSR1, TTF2, TTK, TUBA1B, TUBA1C, TUBB, TUBB4B, TYMS, UBE2C, UBE2T, UCK2, UHRF1, UNG, URB2, USP1, VRK1, VSIG2, WDHD1, WDR4, WDR74, WDR77, YBX1, ZWILCH, ZWINT
